Gene set: GOBP_POSITIVE_REGULATION_OF_CELL_CYCLE_G1_S_PHASE_TRANSITION
Species: Homo sapiens
Database: MSigDB 2026.2.Hs, GO biological process
Description: positive regulation of cell cycle G1/S phase transition
Exact source: GO:1902808

Members (64):
STOX1, MBLAC1, CDK10, STXBP4, RDX, MIR495, MTBP, MIR520H, ADAM17, MIR520A, RPTOR, PAF1, MIR515-1, CPAP, SASS6, MIR372, MIR222, RGCC, CCND1, STIL, PLCB1, EIF4G1, FGF10, TBX2, TERT,
MIR221, EZH2, CCNE2, LSM11, MIR214, CDC6, ANKRD17, CCNE1, EGFR, UBE2E2, PIM1, CCND3, PKP3, MIR519D, AIF1, AKT1, RRM2, DDRGK1, DDR2, ADAMTS1, SACK1D, TFDP1, KMT2E, MIR29A, PAGR1,
TP63, PLCG2, PTENP1-AS, CPSF3, RRM1, MIR208A, CCND2, LSM10, GLI1, NANOGP8, KCNA5, CDC73, CYP1A1, DDX3X
